Organism: Homo sapiens
Source: Enrichr library PFOCR Pathways 2023
Set type: genes read from a pathway figure of a published paper
Resource: https://pfocr.wikipathways.org/

Genes (10):
CDC25C, CDK1, CDK2, FADD, FAS, MYD88, PDK1, TP53, TRADD, XIAP

Gene set: PMC7199713 F2
Study: PMC7199713
